Relations of Homo sapiens FBXL7 in curated interaction databases, through Pathway Commons

FBXL7 interacts with AHCYL1 (BioGRID) [PMID 24035498]; APP (BioGRID) [PMID 21832049]; BCAR1 (BioGRID) [PMID 33001583]; BIRC5 (BioGRID) [PMID 25778398, 28218735, 36450751]; CUL1 (BioGRID) [PMID 25654763]; FBXL18 (BioGRID) [PMID 25654763]; FCHO1 (IntAct/BioGRID) [PMID 32296183]; HNF4A (BIND) [PMID 14988562]; JTB (BIND) [PMID 15070733]; NUDC (IntAct) [PMID 25036637]; NUDCD2 (IntAct) [PMID 25036637]; RNF123 (BioGRID) [PMID 29676528]; SKP1 (BIND/IntAct/BioGRID) [PMID 15070733, 17704768, 25654763, 28614300]; SNAI1 (BioGRID) [PMID 34249081]; SUGT1 (IntAct) [PMID 25036637]; TBC1D5 (IntAct/BioGRID) [PMID 32296183]; WDR48 (BioGRID) [PMID 24035498]; ZRANB2 (BioGRID) [PMID 24035498].
FBXL7 is in a complex with CUL1 (IntAct) [PMID 11961546, 14681455, 15520277, 25654763, 33234069, 34445249 and 2 more]; RBX1 (IntAct) [PMID 11961546, 14681455, 15520277, 25654763, 33234069, 34445249 and 2 more]; SKP1 (IntAct) [PMID 11961546, 14681455, 15520277, 25654763, 33234069, 34445249 and 2 more].